PMC6262310-Table 4.XLSX-miR-2358-TGFBR2 TGFBR2
Homo sapiens, Enrichr library Rummagene kinases

Study: PMC6262310
Set type: gene sets mined from supplementary tables of open-access papers
Resource: https://rummagene.com/

Genes (11):
JAG2, DROSHA, DUSP10, FOXP1, ZBTB16, ITK, CLSTN1, CTLA4, IL18R1, ATP7A, CYLD
